# MP_ABNORMAL_TAIL_DEVELOPMENT

Organism: Mus musculus
Source: MSigDB 2026.2.Mm, Mammalian Phenotype Ontology

anomaly in the formation of the tail

Members (44):
Axin1 Axin2 Brca1 Brwd3 Coq6 Csnk2a1 Dact1 Det1 Dnaaf2 Dync2li1 Emsy Fgfr1 Glmn Gt(ROSA)26Sor Hacd2 Ints15 Ipo9 Isyna1 Lipt2 Lmx1a Lrp6 Med11 Msgn1 Mthfd1 Ndufb5
Nr6a1 Palb2 Phex Pigq Ppp1r35 Qki Ror2 Sass6 Setd5 Shb Slc30a9 Srd5a3 T Tbx6 Tmed2 Trp63 Uqcc3 Wls Wnt3a

Exact source: MP:0006281
